# Verapamil

Organism: Homo sapiens
Source: Harmonizome dataset CTD Gene-Chemical Interactions
Set type: chemical
Association: gene-chemical associations by manual literature curation
Measurement: association by literature curation

A racemate comprising equimolar amounts of dexverapamil and (S)-verapamil. An L-type calcium channel blocker of the phenylalkylamine class, it is used (particularly as the hydrochloride salt) in the treatment of hypertension, angina pectoris and cardiac arrhythmia, and as a preventive medication for migraine. (Chemical Entities of Biological Interest Ontology, CHEBI_9948)

Genes (77):
- SLC22A2 (solute carrier family 22 member 2)
- TNF (tumor necrosis factor)
- STAT3 (signal transducer and activator of transcription 3)
- CYP1B1 (cytochrome P450 family 1 subfamily B member 1)
- DDIT3 (DNA damage inducible transcript 3)
- CYP2C8 (cytochrome P450 family 2 subfamily C member 8)
- CASP9 (caspase 9)
- ACTA2 (actin alpha 2, smooth muscle)
- CASP7 (caspase 7)
- CAMK2A (calcium/calmodulin dependent protein kinase II alpha)
- GFAP (glial fibrillary acidic protein)
- CSRP3 (cysteine and glycine rich protein 3)
- NEFM (neurofilament medium chain)
- MYBPC3 (myosin binding protein C3)
- SOD2 (superoxide dismutase 2)
- ABCC6 (ATP binding cassette subfamily C member 6)
- TRH (thyrotropin releasing hormone)
- NR3C1 (nuclear receptor subfamily 3 group C member 1)
- ADRA1D (adrenoceptor alpha 1D)
- RET (ret proto-oncogene)
- NPPA (natriuretic peptide A)
- ABCA8 (ATP binding cassette subfamily A member 8)
- DRD2 (dopamine receptor D2)
- SLC22A4 (solute carrier family 22 member 4)
- CALCA (calcitonin related polypeptide alpha)
- CASP12 (caspase 12 (gene/pseudogene))
- NEFL (neurofilament light chain)
- CYP1A1 (cytochrome P450 family 1 subfamily A member 1)
- CACNA1F (calcium voltage-gated channel subunit alpha1 F)
- SOD1 (superoxide dismutase 1)
- KCND3 (potassium voltage-gated channel subfamily D member 3)
- TIMP1 (TIMP metallopeptidase inhibitor 1)
- ADRB1 (adrenoceptor beta 1)
- ABCB1 (ATP binding cassette subfamily B member 1)
- ABCC3 (ATP binding cassette subfamily C member 3)
- MAPK3 (mitogen-activated protein kinase 3)
- CASP8 (caspase 8)
- NR1I2 (nuclear receptor subfamily 1 group I member 2)
- TSHB (thyroid stimulating hormone subunit beta)
- CYP3A5 (cytochrome P450 family 3 subfamily A member 5)
- POLR1H (RNA polymerase I subunit H)
- STAR (steroidogenic acute regulatory protein)
- MAPK8 (mitogen-activated protein kinase 8)
- DRD1 (dopamine receptor D1)
- CACNA1C (calcium voltage-gated channel subunit alpha1 C)
- TGFB1 (transforming growth factor beta 1)
- CASP3 (caspase 3)
- SLC22A5 (solute carrier family 22 member 5)
- ADRA1B (adrenoceptor alpha 1B)
- SLC22A1 (solute carrier family 22 member 1)
- CAMK4 (calcium/calmodulin dependent protein kinase IV)
- GAL (galanin and GMAP prepropeptide)
- ABCC1 (ATP binding cassette subfamily C member 1 (ABCC1 blood group))
- PPBP (pro-platelet basic protein)
- CYP2D6 (cytochrome P450 family 2 subfamily D member 6 (gene/pseudogene))
- ABCC2 (ATP binding cassette subfamily C member 2)
- BCL2 (BCL2 apoptosis regulator)
- KCNMB1 (potassium calcium-activated channel subfamily M regulatory beta subunit 1)
- CYP1A2 (cytochrome P450 family 1 subfamily A member 2)
- CYP3A4 (cytochrome P450 family 3 subfamily A member 4)
- SLC22A3 (solute carrier family 22 member 3)
- KCNA3 (potassium voltage-gated channel subfamily A member 3)
- GAP43 (growth associated protein 43)
- VIM (vimentin)
- PRL (prolactin)
- KCNH2 (potassium voltage-gated channel subfamily H member 2)
- LIF (LIF interleukin 6 family cytokine)
- MPO (myeloperoxidase)
- CLU (clusterin)
- ABCB4 (ATP binding cassette subfamily B member 4)
- KCNA10 (potassium voltage-gated channel subfamily A member 10)
- ADRA1A (adrenoceptor alpha 1A)
- MAPK1 (mitogen-activated protein kinase 1)
- PF4 (platelet factor 4)
- CYP2C9 (cytochrome P450 family 2 subfamily C member 9)
- PARP1 (poly(ADP-ribose) polymerase 1)
- CACNA1H (calcium voltage-gated channel subunit alpha1 H)

Link: http://ctdbase.org/detail.go?type=chem&acc=D014700
